Organism: Homo sapiens
Source: DSigDB
Evidence: text mining of abstracts

Genes named with it (77):
- AATF (apoptosis antagonizing transcription factor): PMID 23273219, 23273219, 19939227, 19939227, 21404653
- ABCB11 (ATP binding cassette subfamily B member 11): PMID 20606004, 20034695, 20034695, 21501604, 19706322, 19706322
- ABCC2 (ATP binding cassette subfamily C member 2): PMID 23440558, 20012942, 22035568, 21540293, 23926287, 23926287
- ABCC3 (ATP binding cassette subfamily C member 3): PMID 23137910, 23396419, 23812637, 24151358, 23064032, 23129211
- ABCG2 (ATP binding cassette subfamily G member 2 (JR blood group)): PMID 23123212, 23907487, 22115371, 20606004, 23847962, 21979928
- ACKR5 (atypical chemokine receptor 5): PMID 24150712, 23469125, 21341541, 20102417, 20102417, 22644021
- ACOX2 (acyl-CoA oxidase 2): PMID 22242168, 23691080, 20824528, 22098743, 24465673, 24465673
- ADA (adenosine deaminase): PMID 21764383, 21922782, 21702172, 20384209, 23319480, 21327690
- AGRP (agouti related neuropeptide): PMID 22047185, 24640344, 21879150, 22162992, 23734829
- AHR (aryl hydrocarbon receptor): PMID 22076448, 20201778, 22664347, 23624173, 22733800, 20035023
- ALB (albumin): PMID 22167641, 21766145, 23540505, 23229390, 20156055, 24429311
- ARCN1 (archain 1 coat protein complex I subunit delta): PMID 22623039, 21835907, 24182350, 22008290, 21419239, 24775563
- ATP8A2 (ATPase phospholipid transporting 8A2): PMID 22152936, 23204291, 20851649, 21415174, 23295927, 22098743
- ATP8B1 (ATPase phospholipid transporting 8B1): PMID 22229830, 20526019, 20034695, 20034695, 20034695, 22525741
- AURKB (aurora kinase B): PMID 23160820, 24999631, 22525741, 24085261, 24638036, 24777631
- BBS9 (Bardet-Biedl syndrome 9): PMID 19692195, 24718527, 23353809, 19939597, 23148099, 22526638
- BFAR (bifunctional apoptosis regulator): PMID 23187320, 22291651, 21291553, 20574906, 23000191, 20048746
- CASP3 (caspase 3): PMID 23807199, 20458518, 24340645, 22253441, 22531045
- CD4 (CD4 molecule): PMID 20302011, 21373194, 20132627, 22970271, 20074411, 20880733
- CDT1 (chromatin licensing and DNA replication factor 1): PMID 22139693, 23440558, 24411494, 20012942, 22825545, 22348256
- CFB (complement factor B): PMID 23845426, 24657248, 23186045, 24283357, 23852146, 23803418
- COX8C (cytochrome c oxidase subunit 8C): PMID 21484034, 22291651, 22291651, 23290906, 20624854, 20887388
- CSF2 (colony stimulating factor 2): PMID 19961313, 21707238, 22169781, 22607560, 22794518, 20697164
- CYGB (cytoglobin): PMID 20385864, 22617226, 24531907, 23935064, 21047828, 23229390
- CYP2B6 (cytochrome P450 family 2 subfamily B member 6): PMID 24180002, 21150552, 23935064, 24755134, 21395646, 22108776
- CYP2C8 (cytochrome P450 family 2 subfamily C member 8): PMID 20845375, 22237256, 22087865, 24595680, 20853551, 23071008
- CYREN (cell cycle regulator of NHEJ): PMID 22770908, 20632411, 21096679, 21096734, 21106185, 23325964
- DDR2 (discoidin domain receptor tyrosine kinase 2): PMID 23540505, 21824282, 23641020, 24259679, 23749733, 23922656
- EMB (embigin): PMID 20627812, 21575292, 20937182, 21756518, 21672650
- GLI2 (GLI family zinc finger 2): PMID 25036151, 24708819, 20378672, 22564838, 21316933, 22573731
- GRN (granulin precursor): PMID 22224832, 20392347, 20074413, 19673965, 20627812, 21575292
- GYPE (glycophorin E (MNS blood group)): PMID 20852006, 23061428, 20201778, 19889628, 23688499, 23886114
- HBB (hemoglobin subunit beta): PMID 21334900, 22744298, 23250867, 21178129, 23678101, 21654055
- HLP (hyperkeratosis lenticularis perstans): PMID 20623161, 21441468, 23841924, 23426761, 21964586, 22053102
- HNF4A (hepatocyte nuclear factor 4 alpha): PMID 24764148, 21764778, 21764778, 21292004, 22333269, 21871880
- HPD (4-hydroxyphenylpyruvate dioxygenase): PMID 23665211, 20941658, 22829544, 23339213, 24638288
- HSPD1 (heat shock protein family D (Hsp60) member 1): PMID 22963505, 23226012, 23226012, 24292757, 23493797, 24264693
- IFNA1 (interferon alpha 1): PMID 24509072, 22345430, 23469125, 23236531, 24969940
- IFNG (interferon gamma): PMID 21419059, 25024719, 24018940, 21126375, 21835069, 22568943
- IGHV3-16 (immunoglobulin heavy variable 3-16 (non-functional)): PMID 20853551, 20853551, 23082213, 24593909, 24114827, 20819434
- IGLL3P (immunoglobulin lambda like polypeptide 3, pseudogene): PMID 24770727, 21498743, 20937187, 22567261, 24044169, 22207599
- IL10 (interleukin 10): PMID 19951729, 19951729, 20102417, 24290060, 22644021
- IL6 (interleukin 6): PMID 21357946, 24561048, 18499764, 22281341, 23469125, 21555507
- INS (insulin): PMID 24732563, 20455773, 20212331, 20606076, 23588309, 20610886
- ISYNA1 (inositol-3-phosphate synthase 1): PMID 21930886, 22393444, 22629310, 21555117, 20102417
- KSR1 (kinase suppressor of ras 1): PMID 20217091, 22430257, 22943611, 21625802, 20185277, 22457232
- LDHA (lactate dehydrogenase A): PMID 22449523, 23851996, 20458518, 24685772, 20457434, 24697022
- MPO (myeloperoxidase): PMID 21865471, 22875898, 23631305, 20417245, 20102417
- NCOA3 (nuclear receptor coactivator 3): PMID 22185585, 20504912, 24705672, 24705672, 22333269
- NFKBIL1 (NFKB inhibitor like 1): PMID 22499612, 22499612, 23297161, 21456052, 22638872, 22562052
- OPTN (optineurin): PMID 21930886, 22620706, 23687375, 22281341, 21890633, 20102417
- PHETA1 (PH domain containing endocytic trafficking adaptor 1): PMID 24960293, 23471941, 24464802, 24464802, 24464802, 24068284
- PLXNA3 (plexin A3): PMID 20605554, 24183356, 22330931, 22365136, 24511346, 20583894
- PPIG (peptidylprolyl isomerase G): PMID 20393001, 23592830, 22258563, 22472995, 23806476, 24752503
- PRDX2 (peroxiredoxin 2): PMID 22588257, 20007293, 22964716, 24634217, 23259502
- RNF34 (ring finger protein 34): PMID 21341158, 21958145, 22005110, 22819240, 21677069, 21682978
- SCN5A (sodium voltage-gated channel alpha subunit 5): PMID 22999724, 22999724, 21193062, 21193062, 21193062, 24815523
- SCN9A (sodium voltage-gated channel alpha subunit 9): PMID 22934951, 23850641, 20123784, 23376079, 23376079, 23986244
- SERPINF2 (serpin family F member 2): PMID 21908131, 21643864, 23990716, 19758829, 23560789, 23725012
- SGCD (sarcoglycan delta): PMID 24638814, 24638285, 24638813, 24638277, 24638288
- SLC10A1 (solute carrier family 10 member 1): PMID 20606004, 21605667, 21526375, 20014428, 19706322, 23129211
- SLC17A5 (solute carrier family 17 member 5): PMID 24412379, 23007681, 20305954, 23967274, 24714066, 25038381
- SLC25A20 (solute carrier family 25 member 20): PMID 21452204, 20645062, 21865471, 21296050, 21549752, 20837647
- SLC52A2 (solute carrier family 52 member 2): PMID 20645062, 21540293, 22185585, 22100303, 21270793, 22467028
- SLC6A20 (solute carrier family 6 member 20): PMID 21394425, 24627041, 22308723, 21453482, 23826083
- SLC7A1 (solute carrier family 7 member 1): PMID 20644308, 23110091, 20622310, 20417245, 23519100, 23519100
- SLC9A6 (solute carrier family 9 member A6): PMID 21810745, 23995977, 20378672, 22991848, 23359827, 24763740
- SLCO1A2 (solute carrier organic anion transporter family member 1A2): PMID 22189899, 23255551, 23926287, 23712732, 20644253, 20448812
- SLCO2B1 (solute carrier organic anion transporter family member 2B1): PMID 23712732, 24839071, 21422191, 20406852, 24671957, 23137910
- SUMF2 (sulfatase modifying factor 2): PMID 21436154, 21163830, 20202188, 20966089, 23313831, 24636166
- TNF (tumor necrosis factor): PMID 20447852, 20658233, 23885330, 20133411, 20133411, 22826237
- TPM3 (tropomyosin 3): PMID 25011505, 21341158, 21958145, 22005110, 22819240, 21677069
- TRAPPC9 (trafficking protein particle complex subunit 9): PMID 23589147, 19819315, 20177781, 23407403, 20887388
- TSC1 (TSC complex subunit 1): PMID 21718805, 21439097, 23890973, 24627041, 24738068, 23827034
- TSPAN1 (tetraspanin 1): PMID 22283902, 21261721, 23082213, 21968358, 24593909, 23990572
- TYRP1 (tyrosinase related protein 1): PMID 23761144, 23852490, 21141339, 24586360, 24443546, 23808160
- VDR (vitamin D receptor): PMID 21291553, 20171174, 22687401, 20079722, 24335393

Compound: Rifampicin
